Set: PMC6985164-41598 2020 58290 MOESM3 ESM.xlsx-protein Up In SNF Subtype2-Hugo Symbol
Species: Homo sapiens
Database: Enrichr library Rummagene signatures
Study: PMC6985164
Set type: gene sets mined from supplementary tables of open-access papers
Resource: https://rummagene.com/

Labelled up (38):
ABL1 ACVRL1 ANXA1 BAK1 BCL2 BCL2A1 BID BRCA2 CASP7 CAV1 CCND1 CDH2 CDKN1A CDKN1B COL6A1 ESR1 ETS1 FN1 FOXO3 HSPA1A MRE11 MS4A1 MYH11 NOTCH1 NRAS
NRG1 PECAM1 PREX1 RAB11A RAD51 SERPINE1 SMAD4 STK11 STMN1 WWTR1 XRCC1 YAP1 YWHAB
